Organism: Rattus norvegicus
Source: Rat Genome Database disease ontology annotations
Evidence codes: ISO sequence orthology

Genes annotated directly (1):
- Gldn (gliomedin): ISO from OMIM; ISO from ClinVar PMID:25741868

Disease: lethal congenital contracture syndrome 11
A lethal congenital contracture syndrome characterized by multiple flexion and extension joint contractures resulting from reduced or absent fetal movements that has material basis in homozygous or compound heterozygous mutation in the GLDN gene on chromosome 15q21.
Identifier: DOID:0061267
Synonyms: LCCS11; lethal congenital contracture arthrogryposis-11
Parent terms: is a lethal congenital contracture syndrome
